# mammary gland branching involved in pregnancy

Organism: Mus musculus
Source: Gene Ontology annotations
Aspect: biological process
Evidence codes: IMP mutant phenotype

The process in which the branching structure of the mammary gland duct is generated and organized as a part of pregnancy.

Genes annotated directly (4):
- Csmd1 (CUB and Sushi multiple domains 1): acts upstream of or within, IMP PMID:31604923
- Esr1 (estrogen receptor 1 (alpha)): acts upstream of or within, IMP PMID:10919287
- Vdr (vitamin D (1,25-dihydroxyvitamin D3) receptor): acts upstream of or within, IMP PMID:15178742
- Med1 (mediator complex subunit 1): acts upstream of or within, IMP PMID:15647257

Further genes annotated to more specific terms (3):
Ar, Pgr, Wnt4

Identifier: GO:0060745
Parent terms: is a developmental process involved in reproduction; is a maternal process involved in female pregnancy; is a branching involved in mammary gland duct morphogenesis
Child terms with annotated genes: tertiary branching involved in mammary gland duct morphogenesis (3)
